Organism: Homo sapiens
Source: Enrichr library ENCODE and ChEA Consensus TFs from ChIP-X
Set type: target genes near binding peaks of a transcription factor in ChIP experiments

Genes (105):
ALX3, ARID3C, ASCL1, ATOH1, BCL2L11, BMI1, BNC1, CALCA, CDK5R2, CDKN2C, CDX2, CELF4, CHRM2, CITED1, COL12A1, COL15A1, COMP, CRYBA2, CXCL16, CYP24A1, DBX1, DLX3, DMRT1, DMRTA2, DSC3,
EPAS1, EYA4, FAM163A, FEZF2, FOXB1, FOXE1, FOXL2, FOXL2NB, FREM3, GABBR2, GAD2, GGTA1P, GREM1, GRIN1, GSC, GSX2, HOXD8, HRK, IHH, INSM2, ITPKA, KCNA1, KIAA1217, LGR5, LOC401463,
LONRF3, LRP2, MAB21L1, MCOLN2, MDGA1, MIR124-3, MIR129-2, MIR3131, MIR9-1, MIR9-3, MT1JP, NCR3LG1, NELL1, NEUROG2, NKX2-6, NPR3, NT5C1A, NXPH1, OTOP1, OTP, OTX2, OTX2-AS1, PDE4B, PDX1, PDZRN4,
PGR, PHOX2B, POU4F2, POU4F3, PRDM13, RSPO2, RSPO3, SIDT1, SIX6, SLC30A3, SLFN11, SLIT2, SOX17, SP9, TAC1, TAL1, TBC1D30, TBXT, TFAP2A, TFAP2D, TRH, TRIM67, VSX1, VSX2, VWA5B2,
WNT1, WNT3A, ZFYVE28, ZIC1, ZMYND15

Set: SUZ12_ENCODE
